Relations of Homo sapiens RP9P in curated interaction databases, through Pathway Commons

RP9P interacts with PRR13 (BioGRID) [PMID 25416956]; RBM39 (BioGRID) [PMID 25416956]; SDCBP (BioGRID) [PMID 25416956]; SREK1IP1 (BioGRID) [PMID 25416956]; THAP1 (BioGRID) [PMID 25416956].